Disease: Common Carotid Artery Stenosis
Species: Homo sapiens
Database: DisGeNET, curated associations
UMLS: C0751635
Class: Disease or Syndrome

Associated genes (5):
- APOE (apolipoprotein E): score 0.30; CTD; 1 papers
- CXCL9 (C-X-C motif chemokine ligand 9): score 0.30; CTD; 1 papers
- TNFRSF11B (TNF receptor superfamily member 11b): score 0.30; CTD; 1 papers
- CLEC11A (C-type lectin domain containing 11A): score 0.30; CTD; 1 papers
- SPP1 (secreted phosphoprotein 1): score 0.30; CTD; 1 papers
